Organism: Homo sapiens
Source: miEAA, miRWalk GO mature

microRNAs (14):
hsa-let-7b-5p, hsa-miR-1228-3p, hsa-miR-155-5p, hsa-miR-16-5p, hsa-miR-192-5p, hsa-miR-196a-5p, hsa-miR-215-5p, hsa-miR-26b-5p, hsa-miR-30a-5p, hsa-miR-30b-5p, hsa-miR-320a-3p, hsa-miR-335-5p, hsa-miR-615-3p, hsa-miR-760

microRNA set: GO0032057 negative regulation of translational initiation in response to stress
